# serpin family protein binding

Organism: Macaca mulatta
Source: Gene Ontology annotations
Aspect: molecular function
Evidence codes: IEA electronic annotation

Binding to a member of the serpin protein family (serine protease inhibitors or classified inhibitor family I4). Serpins are a broadly distributed family of protease inhibitors that use a conformational change to inhibit target enzymes. They are central in controlling many important proteolytic cascades. The majority of serpins inhibit serine proteases, but serpins that inhibit caspases and papain-like cysteine proteases have also been identified. Rarely, serpins perform a non-inhibitory function; for example, several human serpins function as hormone transporters and certain serpins function as molecular chaperones or tumor suppressors.

Genes annotated directly (1):
- CTSL (cathepsin L): enables, IEA

Identifier: GO:0097655
Parent terms: is a protein binding
